demyelinating disease
Homo sapiens, Harmonizome dataset DISEASES Text-mining Gene-Disease Association Evidence Scores

Set type: disease
Association: gene-disease associations from automated text-mining of biomedical literature
Measurement: association by text-mining

Genes (767):
IFNB1, MBP, MOG, CD4, AQP4, ITGA4, TNF, MBTPS1, PLP1, S1PR1, HLA-DRB5, FOXP3, MAG, CCR5, MX1, CXCL10, HLA-C, BEAN1, CXCR3, IL17A, IL7R, CNP, BDNF, CCL2, MMP9,
IL10, CD80, MTR, CCL3, IL1B, CCR2, OLIG2, CD40, ICAM1, IL2RA, TGFB1, CTLA4, ALB, TNFRSF1A, CCR1, HLA-B, CLEC16A, CRYAB, VCAM1, RTN4, CNR1, IL2, CD86, CXCL13, TBX21,
LINGO1, IL4, CD52, VDR, CCL5, S1PR5, POMC, HLA-A, GFAP, ITGAM, STAT1, IFNA1, CD276, MYOM3, HLA-DRB1, NFASC, CCR7, TNFSF13B, HLA-DPB1, NGF, EVI5, GALC, SPP1, APOE, OLIG1,
TNFRSF1B, IFNAR1, HLA-DQA1, IL6, IL23A, CD79A, S1PR3, CNTF, NCAM1, SHPK, FASLG, GPC5, NELFCD, LTA, PRF1, NOS2, NEFH, CXCL12, CD40LG, SPHK2, TIMP1, RTN4R, CCR6, CD1D, STAT3,
LILRA3, HLA-DQB3, CIITA, IFNAR2, CXCL11, IFNG, TRAC, ERVW-1, KLK6, TSPO, PADI2, CD19, CD46, MMP2, MAPK14, CYP27B1, STAT4, OMG, IRF1, PTPRC, CXCL9, ITGAL, CCR3, AIF1, CDR2,
KLRB1, RANGRF, CCL4, CSF2, TYK2, CLDN11, TLR9, ATP2B2, PPARG, CCL20, CXCR2, CD200R1, CD27, TLR4, IL22, TNFSF10, OCLN, CD58, IDO1, SLC1A2, KIF21B, KCNJ10, PADI4, CXCL1, CLDN5,
HLA-E, MXD4, CD69, EDA, RGS1, HDGFL2, HSPD1, SELPLG, FAAH, SH2D2A, CCL1, CD200, GC, VIM, KIF1B, CARD17P, EEF1AKMT3, MARCHF7, SOCS1, STAG3L3, STAG3L1, STAG3L2, HCRT, CXCL2, NINJ1,
DHODH, S1PR4, MPHOSPH9, HLA-G, IL1RN, IL26, POLR1D, SELL, KCNN4, SLC25A17, IGF1, TALDO1, CD44, CX3CR1, CRLF1, CD83, CXCR5, CD68, P2RX7, HLA-DRB4, HSPA4, CAST, CASP3, TLR2, CCL19,
ASPSCR1, IL7, CCL13, S100B, B3GAT1, GZMB, TLR7, TLR3, CCL8, CTSS, CD226, HMOX1, ABCD2, NTF3, IL22RA2, HMGCR, PTPRD, ICAM3, CYRIB, B2M, GHR, CCL11, ASIC1, TBC1D2, NPS,
PTPN12, POLR2J, HVCN1, IL12B, IL27, VIP, PPARA, MADCAM1, CCNDBP1, PDE7A, NOTCH1, CRH, IL1A, MMP3, PTGDS, MYD88, IGBP1, NKX2-2, FN1, CCL7, CD5, MMP12, PML, ABCD1, NGFR,
NTF4, CHST12, MYT1, HLA-F, HCG4P11, CD209, CHI3L1, TNFRSF21, TJP1, KCNA2, ANKRD55, IFIT1, CD6, GPX5, AGL, CX3CL1, TIMP2, FGF2, TNFRSF12A, CD34, GPX4, SOD2, GPX1, S1PR2, HNRNPA1,
TMEM39A, MMP7, PDE4A, JUN, TGFB2, CCR8, LGALS9, SELE, ZFAT, CD47, AKT1, RORC, LMNB1, NAPEPLD, YTHDF3, CST3, PTPN22, C3AR1, CCL21, PTPRZ1, JAG1, SOCS3, ESAM, OAS1, SPIB,
CYP24A1, PTPN11, HLA-DQB1, GPR17, TNR, CCL22, DUSP15, EVI5L, NDUFA7, MROH2B, CHIT1, PNKD, TMEM74B, MGC45800, GATA3, FTL, MPO, TYROBP, NFKBIA, MEFV, IFNE, TNFRSF19, RPL7A, MAPK1, TNFRSF13C,
CSF1R, STAT6, TSFM, FTH1, GRM4, SELP, RAG1, IRF5, SCN8A, NFIC, CSN1S2AP, NFIX, TUB, RBFOX3, SPHK1, RPL5, CNTN2, IL12RB1, IFIH1, NES, HLA-DQA2, TTR, TRIM22, CXCR1, SCG2,
CD24, MIF, MGAT5, ZNF433, TF, ESR1, FGF1, IRF7, PADI3, NRG1, LEP, EIF2B5, ACHE, MDK, PTGS2, ADAM17, BCHE, CAT, NR3C1, ANPEP, ARRB1, KIF5A, ENPP2, SLC1A3, CRP,
RRN3, JAK2, NCAN, CLIP1, MMP25, GAP43, NOTCH4, APOA1, SLC60A1, IFNGR1, MPLKIP, CYP2R1, MMP15, BAX, ASAP2, NR4A2, IGHV4-39, BDKRB1, MMP19, IFNA16, TRBC2, PTAFR, MAPT, NRP1, ALCAM,
ANKFN1, HSPE1, CCL4L2, PIK3CG, STIM2, TREM2, PADI1, CLEC3B, IRF3, NCF1, ADCYAP1, CCL4L1, KLRD1, ESR2, GDNF, OGFR, DIPK1A, KCNH7, IL17RE, PTPN6, MMP24, DECR1, CDR1, COPS2, KLRK1,
MOBP, RTN4RL2, CNTNAP1, DARS1, SYN3, DNAH8, JAK1, PTMS, METTL14, EPHA4, HSPA8, TNRC6A, IFNA14, NDUFS5, NEFM, PDZRN4, CD300LF, MAP2, MMP14, STAT2, MGAM, DPYSL2, FCGR1A, HMGB1, GAD2,
DDX60L, ZNF45, LCK, COX5B, ABCB9, C3, PLG, ERV3-1, SEMA4D, SPAG16, LIFR, CST7, IL18, CD38, ANXA1, KCNA1, NOTCH3, NFIA, MICB, IL23R, PMP22, TAC1, INS, NFAT5, ENO2,
DEXI, CNR2, ERAP1, OSM, HTATIP2, LAG3, NCF1C, DNTT, GRM2, TGM2, ZC2HC1A, SEMA4A, TRPV1, METTL1, IRF4, GRK2, IL6ST, GLS, RSAD2, MMEL1, MICA, PON1, SIRT1, MMP1, HBA2,
CMPK2, CD72, CNST, HCAR2, FYN, SLC30A7, PLA2G4A, IFI6, MRAP, SRPRA, EIF2S1, SLC11A1, STK17B, HP, FABP3, GPR135, OPALIN, MYRF, IL15, CXCR6, NLRP3, AQP1, HPR, CNTN1, GJB6,
ANXA5, LYZ, SNPH, IL10RA, CR1, CXCL16, PARP1, VAMP7, MAEA, CISH, SOX10, TMPRSS13, MMP8, CBLB, IL1R1, KLHL2, F11R, PLEKHB2, SHH, HSP90AB1, SEPTIN1, MARCHF3, CYCS, HLA-DMB, LAMP1,
CASP8, C4A, SST, AGER, HDAC9, SEMA3A, MMP27, PTH, HACD2, HBA1, CCL17, KEAP1, PHACTR2, UCP2, RIPK2, CXCL8, SLC25A37, FCRLB, APOD, HRH2, CCL15, NOD2, SP3, CBL, IFI27,
FCRL3, CD59, IL17RC, CLEC4C, GSR, TNFSF9, CLSTN2, GCA, SWAP70, UBD, TSC22D3, EOMES, HLA-DMA, PLA2G2A, GRM1, RUBCN, SLC25A36, GSN, ZBTB46, ZFP57, TFRC, KLRC1, SHCBP1, NCR1, LDLRAD4,
TNFAIP3, EIF2B1, ETNPPL, CA2, PGM3, NFIB, CYP4F3, APOC2, ST8SIA1, CTSD, KCNA7, PLAT, PLA2G1B, CDC42, NECTIN2, GHRL, IL2RB, KIR2DL1, FABP7, KCNK9, SYN1, GLUL, TBATA, SCAF11, SYK,
CD1C, S100A9, CD163, CD70, C10orf88, DOK2, IL17B, SOX8, LPCAT2, CD1E, PLAUR, PLAU, CDSN, C5, TAT, ALOX5, SRPX2, IFNA17, IGHM, LILRB1, BCL2L1, CD1B, KCNK3, GLYAT, IL21,
MMP11, APP, PRL, GAS6, ADAD1, RBP7, GPER1, POU2AF1, HSP90AA1, IFNA2, SHC1, GRIA3, FOS, AXL, GSTA1, PRKCA, SATB2, IFNLR1, MIR15B, NPAS1, FCMR, ACKR5, PLA2G10, RGCC, KAZN,
CD55, LTB, DLL4, TRBC1, ID4, DARS2, ERAP2, MAL2, VCAN, NUMB, GJA1, DPP9, ZC3HAV1, CD74, MIR181C, GLS2, AVIL, KIR3DL2, TYRO3, ABCD3, LCN8, ZNF175, INPP4B, CREB1, NFKBIL1,
GSTA3, SPAG1, CNKSR2, FICD, IL31RA, GSTA2, WAPL, ARFGAP2, CP, OLA1, SLC1A5, GSTA4, PVR, GRIP1, PADI6, CDK2AP1, NSG2, TRIB2, MCAM, STIM1, MIP, MC1R, APOH, BATF, SPAST,
DRG2, TP53, XCR1, PELO, SCEL, CEMIP2, ZFHX4, NKRF, LILRB4, TPST1, QPRT, TRAPPC10, MIR17, RPL3, LRPPRC, IL17F, TTK, FFAR2, COPA, TRAF2, MIRLET7D, IKBKE, MS4A1, AJAP1, CREM,
NPAT, GDF6, NOG, CAVIN1, STARD13, NGDN, HINT1, FADD, CD3E, DRD5, ADAR, IFI44L, RIGI, IGFBP2, NPTXR, SRC, IFI30
